Organism: Mus musculus
Source: miEAA, miRTarBase mature

microRNAs (2):
mmu-miR-9-5p, mmu-miR-124-3p

microRNA set: Smc2
